Filamin A (FLNA)
Therapeutic Target Database, clinical trial target

Gene: FLNA
Synonyms: Nonmuscle filamin; Non-muscle filamin; Filamin-A; Filamin-1; Filamin 1; FLN1; FLN-A; FLN; Endothelial actin-binding protein; Endothelial actin cytoskeleton; Alpha-filamin; Actin-binding protein 280; ABP-280
Class: Dystrophin protein
Function: Anchors various transmembrane proteins to the actin cytoskeleton and serves as a scaffold for a wide range of cytoplasmic signaling proteins. Interaction with FLNA may allow neuroblast migration from the ventricular zone into the cortical plate. Tethers cell surface-localized furin, modulates its rate of internalization and directs its intracellular trafficking. Involved in ciliogenesis. Plays a role in cell-cell contacts and adherens junctions during the development of blood vessels, heart and brain organs. Plays a role in platelets morphology through interaction with SYK that regulates ITAM- and ITAM-like-containing receptor signaling, resulting in by platelet cytoskeleton organization maintenance. Promotes orthogonal branching of actin filaments and links actin filaments to membrane glycoproteins.

Drugs by highest clinical status
Phase 2: PTI-125
Phase 1: PTI-125 (inhibitor)
